PMC3766266-1476-4598-12-70-S2.xlsx-DePreterMcArdleWilzén 13 Down-GeneID
Homo sapiens, Enrichr library Rummagene signatures

Study: PMC3766266
Set type: gene sets mined from supplementary tables of open-access papers
Resource: https://rummagene.com/

Labelled down (254):
PRKACB KIAA0930 KIAA0513 ATP6V1A ARHGEF10L MOAP1 PRKCB MTSS1 RGS5 CYB561 RABGAP1L PKIA ZBTB16 RFTN1 PUDP LIN7B CCSER2 TUBB2A PTPRF ITM2C GABARAPL3 NDRG4 NR3C1 ELAVL4 NLRP1
FBXO9 CAP2 EPS15 PINK1 PIK3R1 BTBD3 PTGFR NRCAM SV2A AK5 ASTN1 CAMK2G FRZB SCG2 REEP1 ATXN1 BTBD8 ATP6V0B EFNB3 EPB41L3 GNPTAB RAP1GAP2 APLNR SPOCK2 CERT1
CD44 VAT1 RAPGEF5 DPYSL3 DYNC1I1 NAV3 CREBL2 KCND2 SCN2A SCRN1 RRAGC TNFAIP3 MEAF6 RUNX1T1 ATP2B4 BSCL2 DLC1 PCLO TMX4 DKK3 CNR1 RAB3B DNAJB2 OPTN ATP6V0D1
PDE4DIP ANK3 ALDOC EPHA5 RAMP3 PRR5 RGS17 CDC42 SLC6A2 KLF11 ITGA8 ASTN2 CASD1 AKR1C4 S100PBP DNM3 FUCA1 CHD5 ATP1B1 PJA2 LYST GCH1 PMP22 SLC9A6 TMEM255A
PRKCZ ME1 SYN2 NTRK1 SLC18A1 VPS13D SORBS2 ARHGEF3 SLCO3A1 RBFOX1 NSG2 CAMK2B GABARAPL1 TDRD7 SNX10 CLSTN1 THRA ZNF423 TRIM2 MAGI2 PLD3 AKR1C3 CYP46A1 SCN9A NECAP1
CD302 LEPROT TEK RAB6B ADCY1 AMPH GPR22 DNAJC6 ALCAM SYNGR3 RUNDC3B QPCT GABBR1 DENND1B AKR1C1 AMIGO2 TFAP2B RALGPS1 RTN3 TIMM22 HIVEP2 KIF1B USP33 DIPK1A FAIM2
CACNA2D3 CTNNBIP1 UPP1 DPP6 REEP5 VWA5A PTPRN2 GET1 CACNB3 LMBRD1 HMX1 HPCAL4 ERC1 MAP7 SPOCK1 RTN1 CCDC92 FAM131B AKR1C2 PRPH PAK3 ATP6V1G2 CALY ZNF365 KIFAP3
TUFT1 OSBPL3 DOCK4 FAXDC2 WSB1 TMEM50A TH CD200 KCNB1 SCN3A CNTNAP2 ZHX2 SLC18A2 ERC2 PRKAR2B SNAP25 ZBTB20 ABLIM3 CTNND2 WDR47 PTN ALDH3A2 ADGRB2 DERA RGS7
MAP1A ZBTB38 ECEL1 ACTL6B STMN2 RETREG1 RAB15 RERE GNAI1 ATP5IF1 BLCAP FKBP1B KIF3A PBX1 SERINC1 GNG3 TTC39A SOBP NAGK NEBL GPX3 ACYP2 TLN2 RCAN2 CAMTA1
CSPG5 TPPP3 PIK3CD IL7 PLXNC1 CD9 LRRN3 AKAP7 ADRB2 PEA15 ZFPM2 STMN4 SERPINB6 DBH SRR CROT AKAP6 TMCC1 STX12 PTPRH PRDM2 SCPEP1 CHST12 RIMS3 EPB41L1
GAP43 MAPRE2 LRRC47 SCN3B
